endoplasmic reticulum signal peptide binding (GO:0030942)
Homo sapiens, miEAA, GO Annotations indirect mature

microRNAs (11):
- hsa-miR-1253
- hsa-miR-3161
- hsa-miR-409-3p
- hsa-miR-423-5p
- hsa-miR-451b
- hsa-miR-4649-5p
- hsa-miR-4767
- hsa-miR-6076
- hsa-miR-651-3p
- hsa-miR-6729-5p
- hsa-miR-6797-3p
